Phenotype: increased neuronal stem cell self-renewal
Species: Mus musculus
Database: Mouse Genome Informatics, Mammalian Phenotype annotations of single-gene genotypes
Description: an increased rate in the process by which stem cells divide and proliferate to make more stem cells, perpetuating an increase in the stem cell pool; self-renewal is division with maintenance of the undifferentiated state
Identifier: MP:0012206
Synonyms: increased neural stem cell proliferation; increased neural stem cell self-renewal; increased neuronal stem cell proliferation
Parent terms: is a abnormal neuronal stem cell self-renewal

Genes whose perturbation gives this phenotype (3):
- Fut9 (fucosyltransferase 9): Fut9<tm1Nari>/Fut9<tm1Nari> PMID:23986452
- Septin14 (septin 14): Septin14<em1.1Plk>/Septin14<em1.1Plk> PMID:35571367
- Ecrg4 (ECRG4 augurin precursor): Ecrg4<tm1.1Toko>/Ecrg4<tm1.1Toko> PMID:30745428
